# Nephrogenic Systemic Fibrosis

Organism: Homo sapiens
Source: Harmonizome dataset DisGeNET Gene-Disease Associations
Set type: disease
Association: gene-disease associations curated from genetic association studies
Measurement: genetic association by data aggregation from genome-wide association and other genetic association studies

Nephrogenic systemic fibrosis (NSF) is a rare systemic fibrosing condition observed in renally impaired patients and characterized by a hardening and thickening of the skin with fibrotic plaques or papules, pruritus, joint pain and stiffness, muscle weakness, limitation of range of motion, and yellowed eyes. It is generally associated with administration of gadolinium-based magnetic resonance imaging contrast agents (GBCA) in patients with kidney disease. (Orphanet Rare Disease Ontology, Orphanet_137617)

Genes (12):
CAV1 CCL2 CD34 CYP27B1 DCN EPO FN1 NSF TGFB1 TLR4 TLR7 VCAN

Link: https://www.disgenet.org/browser/0/1/0/C3888044
